Organism: Bos taurus
Source: Gene Ontology annotations
Aspect: biological process
Evidence codes: IEA electronic annotation

Genes annotated directly (1):
- SLC35D1 (solute carrier family 35 member D1): involved in, IEA

GO term: UDP-N-acetylgalactosamine transmembrane transport
The directed movement of UDP-N-acetylgalactosamine into, out of or within a cell, or between cells, by means of some agent such as a transporter or pore. UDP-N-acetylgalactosamine is a substance composed of N-acetylgalactosamine, a common structural unit of oligosaccharides, in glycosidic linkage with uridine diphosphate.
Identifier: GO:0015789
Parent terms: is a pyrimidine nucleotide-sugar transmembrane transport
